Transcription factor: ZFP14 (ZFP14 zinc finger protein)
Species: Homo sapiens
Database: ChEA3 tissue library, endocrine glands
Content: genes co-expressed with the factor in samples of this tissue

Co-expressed genes (300):
ZNF670-ZNF695, KCNV1, CUL9, CMSS1, RPL21P8, VWA2, ZNF879, CYB5R4, DYNC2H1, ZNF366, RP4-701O16.5, BCL2L14, UNC13C, AC092933.4, DENND6A, HHIPL1, ARID2, AC004453.8, MAN1A2, TMPRSS7, ZDHHC15, ALOX15, RPS4XP17, TIMM10B, DNAH7,
C5AR2, HERPUD2, LDHAL6A, ZNF826P, MTCO2P2, ZBP1, IRGM, CRPPA, SMIM11, ZFX, SIRPB2, PHACTR3, CFAP20DC, TPH2, TYW5, ZNF606, KIRREL3, RP1-228H13.1, GLIPR1L2, SIDT1, RTBDN, TCTN1, PDE6A, SLC6A4, NDNF,
ARHGEF28, SH2D3C, RP4-803A2.1, SPATA31C1, TCF7L2, RPL23AP74, RP11-9D8.1, RP11-57C19.2, RPS12P26, H3P36, PREX2, GOLGA6L1, RP11-613F7.1, RP11-294O2.1, RASA2, ADGRF2P, CYP2R1, SSH2, KIAA0586, GAPDHP72, C6orf141, TPRG1, MAS1, ATP9B, DYNC2LI1,
ARF1P2, RP5-961K14.2, EEF1GP3, RP11-111F16.2, REEP6, ST13P15, TMC7, FOLH1, TSPAN10, HSPB2-C11orf52, SPACA9, GAPDHP62, MTHFD2P2, SLC30A3, FAM47B, DAOA, LRRC49, MAMDC4, RP11-797H7.1, EEF1GP7, PRSS27, COX4I1P2, RAB3IP, CYP51A1P1, RP3-403A15.5,
ZNF397, AL354822.1, ACOT13, SLC7A10, TAOK3, KHNYN, KCNA7, LTO1, HSPB2, LIN7B, WNT9B, ZNF544, RP11-330L19.2, NRN1L, AP005901.1, SFXN2, QNG1, RP11-553N16.1, DENND2A, KCNB1, RP11-7D5.2, CMPK2, DMBX1, SDR42E1, AP4S1,
TPK1, SHISAL2A, SGSM1, RABL2B, PSMG4, ITK, MTRFR, SNCAIP, RPS27P29, SCN3B, ANKEF1, LYRM9, CCT8P1, REXO1L1P, WTIP, ELF2, DNAJC16, RCSD1, LLPH, ZSCAN5A, DAPK1, CARD8, PRELP, MDM4, DPH6,
EIF4EBP2, EPB41L4A, CADPS, REEP2, CCDC144BP, RAB42, TACC1, NBPF3, C2orf92, CA6, PAK3, ZFR2, ANAPC13, METTL15, PPIL6, PAQR7, UBE2F-SCLY, FAIM, ZNF814, TCERG1, RPL21P33, HSPE1P10, MLKL, IRF4, MDGA1,
UGGT2, CTF1, C9orf72, RPL7P47, PIWIL2, TMEM239, OPRD1, ZNF250, GIPC2, NCMAP, FRK, KDM4A, GAPDHP68, ZNF527, RP11-726G1.1, PTGR2, IGHVII-44-3, FBXO36, SPG11, RP11-153M7.3, PODNL1, HEMK2, NFAM1, IFT81, POU6F1,
TOGARAM1, PGM2L1, TUT4, JAK3, ABCB9, APOF, EEF1A1P10, TMEM212, PTGES3L, LURAP1, NDUFB6, RP11-455G16.1, CTC-543D15.1, UPB1, JTB, ATM, SERPINA10, ENOSF1, RPP38, FSD1L, DCAF16, RAD51D, ANGEL2, NOPCHAP1, ATMIN,
RP11-381O7.3, SPATA6L, ZNF160, KLHL33, PAOX, BBIP1, RP1-76C18.1, COL28A1, PPFIBP1, KPNA5, PIK3R3, LMBR1L, N4BP2, ZNF573, CFLAR, ZMYM2, ZNF626, CCDC196, ZNF532, EDA, RAB37, PITPNM3, RNF207, COLEC11, INTS10,
NHSL2, MTND2P16, POU5F2, ACP6, GARNL3, ZNF471, ITIH5, ZNF619, RPL21P135, KRR1, NLGN3, MTND5P9, NUP42, ARHGAP28, ZNF180, ZNF114, PRPSAP1, CXCR2, CCDC90B, ZNF638, ATL3, SLC30A2, BPTF, JHY, ZNF432,
ABHD1, RP11-347C12.3, MED17, TRIM7, METTL25B, RABAC1, N4BP2L2, GJD2, RUFY3, IGF2BP1, SEPTIN6, ZNF621, CES4A, SPNS2, SLC52A1, DYNC1I2, RHBDD1, KB-1980E6.2, ZNF235, SETD4, CTB-134H23.3, DMAC2L, HPS4, TMED8, MTHFR
